Organism: Mus musculus
Source: Enrichr library MGI Mammalian Phenotype Level 4 2024
Set type: genes associated with a phenotype
Resource: http://www.informatics.jax.org/

Genes (51):
- Rnf128 (ring finger protein 128)
- Ifng (interferon gamma)
- Rad50 (RAD50 double strand break repair protein)
- Mmp9 (matrix metallopeptidase 9)
- Hcst (hematopoietic cell signal transducer)
- Lat (linker for activation of T cells)
- Mif (macrophage migration inhibitory factor (glycosylation-inhibiting factor))
- Gpr84 (G protein-coupled receptor 84)
- Dmd (dystrophin, muscular dystrophy)
- IGHA1
- Dtx1 (deltex 1, E3 ubiquitin ligase)
- Hrh1 (histamine receptor H1)
- Cd274 (CD274 antigen)
- Il6 (interleukin 6)
- Mefv (Mediterranean fever)
- Nfkb2 (nuclear factor of kappa light polypeptide gene enhancer in B cells 2, p49/p100)
- Stat4 (signal transducer and activator of transcription 4)
- Ppia (peptidylprolyl isomerase A)
- Stk4 (serine/threonine kinase 4)
- Mbp (myelin basic protein)
- Dusp4 (dual specificity phosphatase 4)
- Cish (cytokine inducible SH2-containing protein)
- E2f1 (E2F transcription factor 1)
- Enpp3 (ectonucleotide pyrophosphatase/phosphodiesterase 3)
- Ctse (cathepsin E)
- Dusp22 (dual specificity phosphatase 22)
- Samsn1 (SAM domain, SH3 domain and nuclear localization signals, 1)
- Eif2ak2 (eukaryotic translation initiation factor 2-alpha kinase 2)
- Tnfrsf21 (tumor necrosis factor receptor superfamily, member 21)
- Nfatc2 (nuclear factor of activated T cells, cytoplasmic, calcineurin dependent 2)
- Gpr34 (G protein-coupled receptor 34)
- Spp1 (secreted phosphoprotein 1)
- Atf3 (activating transcription factor 3)
- Il27ra (interleukin 27 receptor, alpha)
- Ahnak (AHNAK nucleoprotein)
- Cd300lf (CD300 molecule like family member F)
- Col10a1 (collagen, type X, alpha 1)
- Pou2af1 (POU domain, class 2, associating factor 1)
- Socs4 (suppressor of cytokine signaling 4)
- Mark2 (MAP/microtubule affinity regulating kinase 2)
- Havcr1 (hepatitis A virus cellular receptor 1)
- Slc33a1 (solute carrier family 33 (acetyl-CoA transporter), member 1)
- Ccr4 (C-C motif chemokine receptor 4)
- Tnfaip8l2 (tumor necrosis factor, alpha-induced protein 8-like 2)
- Il4ra (interleukin 4 receptor, alpha)
- Ifnb1 (interferon beta 1, fibroblast)
- Retnlb (resistin like beta)
- Sirt7 (sirtuin 7)
- Bhlhe41 (basic helix-loop-helix family, member e41)
- Ccr5 (C-C motif chemokine receptor 5)
- Tnfsf13 (tumor necrosis factor (ligand) superfamily, member 13)

Set: Increased Interleukin-4 Secretion MP:0008699
